# CD4-negative, CD8-negative, Alpha-Beta Intraepithelial T cell - Large Intestine

Organism: Homo sapiens
Source: Enrichr library HuBMAP ASCTplusB augmented 2022
Set type: marker genes of a cell type
Resource: https://hubmapconsortium.github.io/ccf-asct-reporter/

Genes (104):
- RP11-274B21.2
- RP11-274B21.3
- RP11-290L7.3
- RP11-272G22.1
- RP11-270L13.1
- RP11-274B18.3
- RP11-284B18.3
- CD3W
- RP11-288G3.4
- RP11-287J9.1
- RP11-293D9.2
- RP11-285A15.1
- RP11-286H14.4
- RP11-294C11.1
- RP11-289E15.1
- RP11-270M14.1
- RP11-281H11.2
- RP11-288E14.2
- RP11-290H9.2
- RP11-293I14.2
- RP11-290L1.4
- CD3D (CD3 delta subunit of T-cell receptor complex)
- RP11-287D1.3
- RP11-290L1.7
- RP11-289I10.2
- RP11-291C6.1
- RP11-290P14.2
- RP11-271K11.5
- RP11-272G22.2
- RP11-283C24.2
- RP11-272M24.2
- RP11-290L1.6
- RP11-284H12.1
- RP11-293K19.1
- RP11-291L22.9
- RP11-286H14.1
- RP11-293F5.8
- RP11-272J7.6
- RP11-284L19.1
- RP11-285M22.2
- CD5 (CD5 molecule)
- RP11-287F9.1
- RP11-281P11.1
- RP11-271K11.1
- RP11-281O15.5
- RP11-286B5.1
- RP11-288D15.1
- RP11-274E7.2
- RP11-292K15.2
- RP11-281J9.1
- RP11-286H14.2
- RP11-28P17.3
- RP11-282M24.1
- RP11-294C11.11
- RP11-294C11.3
- RP11-288H12.3
- RP11-291L19.1
- RP11-288G3.3
- RP11-288C17.3
- CD7 (CD7 molecule)
- RP11-274E6.1
- RP11-288C17.1
- RP11-291O7.1
- RP11-272P10.3
- RP11-274B21.1
- RP11-288K12.1
- RP11-274B21.12
- RP11-290D2.5
- RP11-274E7.1
- RP11-289I10.3
- RP11-271C24.3
- RP11-292K15.1
- RP11-282M16.1
- RP11-274B21.4
- RP11-272L13.2
- RP11-272L13.4
- RP11-293B20.2
- RP11-272G22.3
- RP11-270C12.3
- RP11-286N22.8
- RP11-293A21.2
- RP11-292B8.2
- RP11-274B21.13
- RP11-270B14.1
- RP11-281O15.7
- RP11-290O12.1
- RP11-294C11.10
- RP11-281B1.2
- RP11-289A15.1
- RP11-281O15.2
- RP11-289K10.1
- RP11-290I21.2
- RP11-273P3.1
- RP11-28B23.1
- RP11-270F18.2
- RP11-271K11.6
- RP11-28O3.1
- RP11-290L7.5
- RP11-274B21.5
- RP11-292I17.1
- RP11-274J15.2
- RP11-293B7.1
- RP11-291H24.1
- RP11-293G6__B.8
